# miRNA catabolic process (GO:0010587)

Organism: Danio rerio
Source: FishEnrichr library GO Biological Process GeneRIF Predicted zscore
Set type: genes predicted for the term from their co-expression with genes already linked to it

Genes (119):
acvr1l, ajuba, akap12b, anln, arf1, asb11, aspm, asz1, aurka, avd, axin1, caprin2, ccnb1, ccnb2, ccnd1, ccne1, cdc25b, cdh1, cdk2, cdk9, cdt1, cenpw, chd7, chd8, cnot8,
cnp, ctbp1, ctcf, ctnna1, ctnnb2, ctsba, ddx39ab, desi2, dkc1, dtl, dvl2, eif4ebp3l, elavl1a, eomesa, epb41l5, esco2, ezh2, fbl, fgfr1a, foxh1, gdf3, gdf9, grhl3, gspt1l, has2,
hcfc1a, hdac1, her5, irag2, jmjd6, lft1, llgl1, llgl2, lmo7b, lnx2b, med24, metap2b, micall2a, mych, ncapd2, ncaph, nolc1, nucleolin, pak4, pcna, pias4a, pip5k1aa, plk1, plrg1, porcnl,
pou5f3, prmt6, prpf8, rac1a, racgap1, rad21a, rarab, rbpja, ror2, ryk, sae1, sall4, sass6, slc16a3b, slc43a1a, smad5, smarca4a, smarcc1a, snai1a, snu13b, snw1, sox11b, sox19a, sox19b, sox2,
sox3, spns1, ssrp1a, tbp, tbx16, tdgf1, tjp3, tmprss4a, tnpo2a, tor1, ttk, uhrf1, unga, vangl2, vgll4l, vox, vrtn, wnt11, znf574
